Organism: Homo sapiens
Source: Human Phenotype Ontology gene annotations

Genes with this phenotype in their diseases (23):
- COL4A1 (collagen type IV alpha 1 chain): brain small vessel disease 1 with or without ocular anomalies (OMIM:175780, very rare)
- CPAMD8 (C3 and PZP like alpha-2-macroglobulin domain containing 8): anterior segment dysgenesis 8 (OMIM:617319, 3/4)
- ERCC6 (ERCC excision repair 6, chromatin remodeling factor): Cockayne syndrome type 2 (OMIM:133540)
- FBN1 (fibrillin 1): Marfan syndrome (OMIM:154700)
- FGFR1 (fibroblast growth factor receptor 1): encephalocraniocutaneous lipomatosis (OMIM:613001)
- FOXC1 (forkhead box C1): Isolated aniridia (ORPHA:250923, very frequent); Axenfeld-Rieger syndrome type 3 (OMIM:602482, 9/9)
- HHAT (hedgehog acyltransferase): Chondrodysplasia-difference of sex development syndrome (ORPHA:1422, frequent); chondrodysplasia-pseudohermaphroditism syndrome (OMIM:600092, 2/2)
- HS2ST1 (heparan sulfate 2-O-sulfotransferase 1): neurofacioskeletal syndrome with or without renal agenesis (OMIM:619194, 1/4)
- ITPR1 (inositol 1,4,5-trisphosphate receptor type 1): spinocerebellar ataxia type 29 (OMIM:117360, 1/13); aniridia-cerebellar ataxia-intellectual disability syndrome (OMIM:206700, 14/14)
- LAMB2 (laminin subunit beta 2): Pierson syndrome (ORPHA:2670, occasional); Pierson syndrome (OMIM:609049)
- LRP2 (LDL receptor related protein 2): Donnai-Barrow syndrome (OMIM:222448, occasional)
- MIR184 (microRNA 184): EDICT syndrome (OMIM:614303)
- NDP (norrin cystine knot growth factor NDP): Norrie disease (OMIM:310600); Norrie disease (ORPHA:649, very frequent)
- PAX6 (paired box 6): Isolated aniridia (ORPHA:250923, very frequent); Peters anomaly (OMIM:604229); aniridia 1 (OMIM:106210, 1/1)
- PIK3R1 (phosphoinositide-3-kinase regulatory subunit 1): SHORT syndrome (ORPHA:3163, very frequent)
- PITX2 (paired like homeodomain 2): Axenfeld-Rieger syndrome type 1 (OMIM:180500, 1/1)
- RBSN (rabenosyn, RAB effector): congenital myelofibrosis with anemia, neutropenia, developmental delay, and ocular abnormalities (OMIM:620939, 1/3)
- SOX10 (SRY-box transcription factor 10): Waardenburg syndrome type 2E (OMIM:611584)
- STIM1 (stromal interaction molecule 1): combined immunodeficiency due to STIM1 deficiency (OMIM:612783, 3/3)
- TRIM44 (TRIM family member 44): Isolated aniridia (ORPHA:250923, very frequent)
- VSX1 (visual system homeobox 1): craniofacial anomalies and anterior segment dysgenesis syndrome (OMIM:614195, 1/3)
- WDR73 (WD repeat domain 73): Galloway-Mowat syndrome 1 (OMIM:251300)
- WT1 (WT1 transcription factor): aniridia 1 (OMIM:106210, 1/1)

Further genes annotated to more specific terms (14):
MAFB, PAN2, ADAMTSL1, FGFRL1, CTBP1, MITF, PAX3, LETM1, CHN1, NSD2, SALL4, CPLX1, WHCR, IGF1R

Phenotype: Hypoplasia of the iris
Congenital underdevelopment of the iris.
Identifier: HP:0007676
Synonyms: Hypoplastic iris; Iris hypoplasia; Underdeveloped iris
Parent terms: is a Aplasia/Hypoplasia of the iris
Child terms with annotated genes: Rieger anomaly (14); Hypoplastic iris stroma (8)
